TG(18:2(9Z,12Z)/18:2(9Z,12Z)/20:4(5Z,8Z,11Z,14Z))[iso3]
Homo sapiens, Harmonizome dataset HMDB Metabolites of Enzymes

Link: http://www.hmdb.ca/metabolites/HMDB05475
Set type: metabolite
Association: protein-metabolite associations by manual literature curation
Measurement: association by literature curation

Genes (30):
CPT1A CPT2 PNLIPRP1 PNLIP PLB1 CES1 PNPLA4 PNLIPRP3 MOGAT1 MTTP CEL PLIN4 PNPLA2 DGAT2 APOC2 LIPC MOGAT2 LPL LIPG P4HB PNLIPRP2 GPAT3 LIPE MGLL CPT1B
LIPF PNPLA3 DGAT1 MOGAT3 LIPA
